amyotrophic lateral sclerosis type 8
Rattus norvegicus, Rat Genome Database disease ontology annotations

An amyotrophic lateral sclerosis that has material basis in mutation in the VAPB gene on chromosome 20.

Identifier: DOID:0050752
Synonyms: ALS8; amyotrophic lateral sclerosis 8
Parent terms: is a amyotrophic lateral sclerosis
Evidence codes: ISO sequence orthology

Genes annotated directly (1):
- Vapb (VAMP associated protein B and C): ISO from CTD; ISO from OMIM; ISO from ClinVar PMID:22878164
